Organism: Xenopus tropicalis
Source: Gene Ontology annotations
Aspect: molecular function
Evidence codes: IBA biological aspect of ancestor

Genes annotated directly (2):
- rad50 (RAD50 homolog, double strand break repair protein): enables, IBA
- dhx36 (DEAH-box helicase 36): enables, IBA

GO term: G-quadruplex DNA binding
Binding to G-quadruplex DNA structures, in which groups of four guanines adopt a flat, cyclic Hoogsteen hydrogen-bonding arrangement known as a guanine tetrad. The stacking of guanine tetrads results in G-quadruplex DNA structures. G-quadruplex DNA can form under physiological conditions from some G-rich sequences, such as those found in telomeres, immunoglobulin switch regions, gene promoters, fragile X repeats, and the dimerization domain in the human immunodeficiency virus (HIV) genome.
Identifier: GO:0051880
Synonyms: G quadruplex DNA binding; G quartet DNA binding; G-DNA binding; G-quartet DNA binding; quadruplex DNA binding; tetraplex DNA binding
Parent terms: is a DNA binding
